# Abnormal Bone Marrow Cell Physiology MP:0009278

Organism: Mus musculus
Source: Enrichr library MGI Mammalian Phenotype Level 4 2024
Set type: genes associated with a phenotype
Resource: http://www.informatics.jax.org/

Genes (32):
- Clec12a (C-type lectin domain family 12, member a)
- Rpl27a (ribosomal protein L27A)
- Tsc22d1 (TSC22 domain family, member 1)
- Oprm1 (opioid receptor, mu 1)
- Bid (BH3 interacting domain death agonist)
- Flt3 (FMS-like tyrosine kinase 3)
- Azi2 (5-azacytidine induced gene 2)
- Mmp9 (matrix metallopeptidase 9)
- Ptpn6 (protein tyrosine phosphatase, non-receptor type 6)
- Abl1 (Abl proto-oncogene 1, non-receptor tyrosine kinase)
- Zbtb16 (zinc finger and BTB domain containing 16)
- Dkc1 (dyskeratosis congenita 1, dyskerin)
- MIR146A
- Mmp2 (matrix metallopeptidase 2)
- Lig1 (ligase I, DNA, ATP-dependent)
- Nudt2 (nudix hydrolase 2)
- Esr1 (estrogen receptor 1 (alpha))
- Inpp5d (inositol polyphosphate-5-phosphatase D)
- Cd247 (CD247 antigen)
- Kras (Kras proto-oncogene, GTPase)
- Polg (polymerase (DNA directed), gamma)
- Zdhhc9 (zinc finger, DHHC domain containing 9)
- Mir338 (microRNA 338)
- Cxcl12 (C-X-C motif chemokine ligand 12)
- Kitl (kit ligand)
- Gpr15 (G protein-coupled receptor 15)
- Socs3 (suppressor of cytokine signaling 3)
- Ccnd3 (cyclin D3)
- Dnm2 (dynamin 2)
- Bcr (BCR activator of RhoGEF and GTPase)
- Nlrp3 (NLR family, pyrin domain containing 3)
- Zfp36l2 (zinc finger protein 36, C3H type-like 2)
